Gene class: Vasoconstrictor
Species: Homo sapiens
Database: Human Protein Atlas

Genes (5):
EDN2 AGT EDN3 EDN1 AVP
